Set: cul3
Organism: Homo sapiens
Source: Harmonizome dataset GeneRIF Biological Term Annotations
Set type: biological term
Association: gene-biological term associations from literature-supported statements describing functions of genes
Measurement: association by literature curation
cullin 3. This gene encodes a member of the cullin protein family. The encoded protein plays a critical role in the polyubiquitination and subsequent degradation of specific protein substrates as the core component and scaffold protein of an E3 ubiquitin ligase complex. Complexes including the encoded protein may also play a role in late endosome maturation. Mutations in this gene are a cause of type 2E pseudohypoaldosteronism. Alternatively spliced transcript variants encoding multiple isoforms have been observed for this gene. [provided by RefSeq, Mar 2012] (NCBI Entrez Gene Database, 8452)

Genes (15):
ABTB1, AURKB, CUL1, CUL3, KEAP1, KLHL11, KLHL15, KLHL21, KLHL3, KLHL7, MIR141, NFE2L2, RBX1, SPOP, WNK4
